Transcription factor: ZEB2 (zinc finger E-box binding homeobox 2)
Species: Homo sapiens
Database: ChEA3 tissue library, breast
Content: genes co-expressed with the factor in samples of this tissue

Co-expressed genes (300):
FLI1, WIPF1, CD84, GNG2, CELF2, MEF2C, DAB2, CARD8, TCF4, LCP2, RASSF2, GAB3, PIK3CG, ELMO1, CPED1, PRKCB, IGSF6, STK17B, PECAM1, IRAK3, PLEK, GRK3, FCER1G, MS4A6A, DOCK2,
DOCK11, NCKAP1L, NPL, CYBB, THEMIS2, N4BP2L1, C16orf54, MBNL1, RABGAP1L, SLC8A1, QTMAN, ABCA6, STX7, MPEG1, AVPR1A, RIPOR2, SLC9A9, MCTP1, RUNX1T1, RASGRF2, TBXAS1, GAPT, STX11, ATP8B4, DOCK8,
GAS7, AKAP13, MARCHF1, FYB1, MYCT1, NCF4, MNDA, GIMAP7, CD302, UTRN, PLXNC1, MAPRE2, IL16, ADA2, NHSL2, SLA, ICAM2, GGTA1P, MFNG, PLEKHO2, RNASE6, IRAG2, ARHGAP6, JAM3, LRRC25,
WHAMMP3, SYNE1, HLA-E, DUSP22, CCR1, LST1, PARVB, LRRC32, PRKG1, FCGR2B, SNRK, SIGLEC9, NCF2, IRF2, ADD3, MTMR10, HACD4, SNX20, WHAMMP2, MAP1A, DENND3, PEAR1, PRDM1, LAT2, SRGN,
TPST2, GPR18, CTSS, TSPAN18, ABCA9, ANK2, AIF1, BTK, CLEC12A, LRRK2, ARHGAP31, RP11-632K20.7, CD226, IL10RA, ITGAX, EMCN, C12orf76, SSH2, NFAM1, MYO1F, MYOM1, MMRN1, PROS1, ARID1B, MX2,
BIN2, NEXN, SHE, RASA3, PTPRC, TRAPPC3L, PIK3AP1, ARHGDIB, LILRA1, TRIM69, LILRB3, GANC, DOK2, LAPTM5, CFLAR, DENND4A, RGL1, GPR34, FAXDC2, ITGB3, ZC3H6, TAL1, SLC7A7, LY86, LEPROT,
ITGA9, SLC2A3, ITGA1, CD93, ZBTB20, MS4A4A, MARCHF2, TFEC, LAMA4, MPP1, MEIS1, FERMT3, GUCY1B1, ANKRD44, DMAC2L, MYLK, TPP1, GIMAP4, ABO, GIMAP8, PTPN18, P2RX1, TLK1, GLIPR2, COLEC12,
PDE5A, LPP, KLHL6, LILRB4, CSF1R, JCAD, IRF8, SELL, CLEC4A, GCSAML, RP11-231C18.3, ZNF25, TRIM22, RAP1B, C1orf162, IQGAP2, EBF1, IKZF1, TM6SF1, CD68, CD244, B2M, PRKAR2B, CPNE5, MBD5,
CREBRF, DNM3, IRAG1, MSRB3, F13A1, SUCNR1, ARHGEF6, ZEB1, C11orf21, GNAZ, TYROBP, APOBEC3G, MRC1, CD300E, C19orf38, ITGA4, ZNF542P, CD163, GPSM3, SMIM3, SELP, HAVCR2, TRIM58, LIMS1, GIMAP6,
MTURN, AMN1, RP11-568K15.1, STK4, VSIR, LILRB2, FGR, CAVIN2, JAM2, HOOK3, FCGR2C, GSAP, KCNE3, LILRB1, KCTD12, ZNF385D, SP100, IGF1, CEP162, TNFSF4, ARHGAP15, CCDC80, TRIM38, HLA-DQA1, CMKLR1,
MCEMP1, PKHD1L1, GFI1B, EPSTI1, PELI2, ADGRE1, RGCC, CYRIA, LANCL3, C3AR1, CYTIP, MTRNR2L7, CLEC10A, TMEM140, CNRIP1, TPTEP1, EIF4E3, BANK1, PLSCR4, CARD16, GRAP2, PATL2, PLCL1, RCBTB2, HELB,
ADAM28, DOCK10, CPM, LAMA2, JAK2, F8, FAM78A, BEND2, CX3CR1, ITGB2, CD300A, PCMTD1, AL078584.1, FLT1, CCDC69, LPAR6, RHOBTB1, SH3BGRL2, MPIG6B, CNST, PDGFRA, PTGS1, CYSLTR2, BMP6, SAMHD1
